adrenergic receptor binding
Homo sapiens, Gene Ontology annotations

Binding to an adrenergic receptor.

Identifier: GO:0031690
Parent terms: is a G protein-coupled receptor binding
Child terms with annotated genes: alpha-1B adrenergic receptor binding (1); alpha-2A adrenergic receptor binding (5); alpha-2B adrenergic receptor binding (1); alpha-2C adrenergic receptor binding (2); beta-1 adrenergic receptor binding (3); beta-2 adrenergic receptor binding (5); beta-3 adrenergic receptor binding (1)
Aspect: molecular function
Evidence codes: IEA electronic annotation; ISS sequence or structural similarity

Genes annotated directly (1):
- C1QBP (complement C1q binding protein): enables, ISS; IEA

Further genes annotated to more specific terms (15):
ADRA2A, ADRA2C, ADRB1, AKAP5, APLP1, ARRDC3, DLG4, GRIA1, GRK2, MAGI2, NEDD4, NHERF1, PDE4D, RAPGEF2, UCHL1
